GO term: cyclin D3-CDK4 complex
Species: Sus scrofa
Database: Gene Ontology annotations
Description: A protein complex consisting of cyclin D3 and cyclin-dependent kinase 4 (CDK4). Cyclins are characterized by periodicity in protein abundance throughout the cell cycle. Cyclin-dependent kinases represent a family of serine/threonine protein kinases that become active upon binding to a cyclin regulatory partner.
Identifier: GO:0097130
Parent terms: is a cyclin-dependent protein kinase holoenzyme complex
Aspect: cellular component
Evidence codes: IEA electronic annotation

Genes annotated directly (2):
- CCND3 (cyclin D3): part of, IEA
- CDK4 (cyclin dependent kinase 4): part of, IEA
